response to hydroperoxide
Rattus norvegicus, Gene Ontology annotations

Any process that results in a change in state or activity of a cell or an organism (in terms of movement, secretion, enzyme production, gene expression, etc.) as a result of a hydroperoxide stimulus. Hydroperoxides are monosubstitution products of hydrogen peroxide, HOOH.

Identifier: GO:0033194
Parent terms: is a response to oxidative stress; is a response to oxygen-containing compound
Child terms with annotated genes: response to lipid hydroperoxide (2); response to alkyl hydroperoxide (2); cellular response to hydroperoxide (16)
Aspect: biological process
Evidence codes: IDA direct assay; IEP expression pattern; IMP mutant phenotype; ISO sequence orthology; ISS sequence or structural similarity

Genes annotated directly (9):
- Cd38 (CD38 molecule): involved in, IDA PMID:12893282
- Trpm2 (transient receptor potential cation channel, subfamily M, member 2): acts upstream of or within, ISO
- Chuk (component of inhibitor of nuclear factor kappa B kinase complex): involved in, IEP PMID:16028365
- Sp1 (Sp1 transcription factor): involved in, ISS; ISO
- Gpx1 (glutathione peroxidase 1): acts upstream of or within, ISO
- Jak2 (Janus kinase 2): involved in, IMP PMID:15659221
- Xrcc1 (X-ray repair cross complementing 1): involved in, ISO
- Rnf112 (ring finger protein 112): involved in, ISS; ISO
- mt-Nd1 (NADH dehydrogenase 1, mitochondrial): involved in, IMP PMID:11827750

Further genes annotated to more specific terms (17):
- Prkcd (protein kinase C, delta)
- Apoa4 (apolipoprotein A4)
- Nefh (neurofilament heavy chain)
- LOC134486712 (platelet glycoprotein 4-like)
- Ddias (DNA damage-induced apoptosis suppressor)
- Cd36l1 (CD36 molecule like 1)
- Tp53inp1 (tumor protein p53 inducible nuclear protein 1)
- Dapk1 (death associated protein kinase 1)
- Prkd1 (protein kinase D1)
- Oxr1 (oxidation resistance 1)
- Sin3a (SIN3 transcription regulator family member A)
- Mir145 (microRNA 145)
- Aif1 (allograft inflammatory factor 1)
- Tmigd1 (transmembrane and immunoglobulin domain containing 1)
- Ccl5 (C-C motif chemokine ligand 5)
- Cd36 (CD36 molecule)
- Mgst1 (microsomal glutathione S-transferase 1)
